# ZFP62 (ZFP62 zinc finger protein)

Organism: Homo sapiens
Source: ChEA3 tissue library, pancreas
Content: genes co-expressed with the factor in samples of this tissue

Co-expressed genes (300):
CREB1 ZNF322 MED23 FBXO38 HSD17B4 BBS7 DENND11 USO1 BBS10 ZNF81 ZNF132 CSTF2T EXOC5 THNSL1 KIDINS220 IGIP ZBED8 RPRD1A ELP1 ELMOD2 ZNF852 VPS41 METTL14 EHHADH ARFIP1
PIGN TOP2B AP5M1 HEATR5B RBM18 COPB2 ZNF512 CLCN3 RAB3GAP2 G3BP2 TASOR ATF2 TCAIM ZNF45 MFAP3 PPP4R3B PDCL ZNF616 ZNF510 CSDE1 SACM1L ZNF180 KAT14 EDEM3 RANBP2
KLHDC10 MMUT ZNF189 ZSCAN23 TRIM23 SRBD1 SMAD4 DCUN1D4 PAPOLA ZBTB6 WDR48 WDR5B SMARCA5 PLRG1 SLC39A6 ZDHHC21 APPBP2 CEPT1 ZNF572 CRNKL1 NUDT12 POLR2B ABCD3 CDK14 HDHD2
ZNF354C TRMT1L TMTC3 LIG4 FPGT FNBP1L SPOPL KLHL12 HSDL1 EXOC2 TMEM260 SERINC3 LYSMD3 TRAPPC8 NBR1 PCMTD2 ATP7A ETNK1 NSF ZNF252P ZMYND11 CPNE3 WDR47 WASHC4 ACTR8
GOPC TRAPPC11 PUM1 ZNF181 SKIC3 PCNX1 AGL EFR3A MAN2A1 RP11-835E18.4 ELP3 GTF2A1 KLHL9 DMXL1 BTRC TVP23C-CDRT4 ZBTB41 YTHDF3 EIF4B ZHX1 PPP1CB HELQ DNAJC6 POLR3B RALGAPB
CNOT7 FNDC3A VPS37A MAP2K4 ZNF227 UBE2W PANK3 HADHA KBTBD7 TMEM167A EXD2 UQCRB GLS LMBRD2 ELP2 GMCL1 CGGBP1 ZNF770 SEC62 PREPL ATRN ZBTB38 CLTC GCC1 ARFGEF1
LRBA PEX12 LONRF1 SMARCAD1 CMTR2 RPS11 FBXL4 PTAR1 PABIR1 RPL7A SIKE1 PUM2 KIAA0232 MEGF9 RIMOC1 ZNF260 AKAP11 RNF20 ZNF41 SPART SEC22B ARL6 RABEP1 CLINT1 ATP10D
SPTLC1 POT1 MAPK1 EXOC6 ZFP28 TMEM263 ERLIN2 UBR1 TMEM184C LDAH EPS15 FAM120B STAM2 ZFYVE9 FAM114A2 TIGD2 VPS4B SRP54 ARFGEF2 PRKAR1A ARMCX2 ZBTB26 EMC2 ATP2C1 GABPA
COG5 RPS6 PLPBP ZNF17 VPS35 RNF146 ZNF28 OR2C3 LNPK TBC1D23 RIC8B PCYOX1 KLHL2 ZMYM4 ZNF627 ALDH1A1 ZKSCAN7 UFL1 PABPC1P4 BBS12 ZDHHC2 SOCS4 ZNF781 CANX TDP2
RC3H2 DYNC1I2 ARMCX3 CCDC47 EFL1 MTMR6 RDH11 ATP6V1A OSBP OBI1 C2CD5 ZFP1 ZZZ3 RAB3GAP1 USP47 ARL15 VPS54 CPD EYA3 GCNT4 TOM1L1 ZNF420 TRIQK SEPTIN2 CBR4
ARMH4 MGAT4A HADHB ATP6V1C1 ALDH9A1 ZBED8L GPD2 ARL14EP NARS1 KLHL8 SEC23B RAB9B TEX2 DPH3 APPL1 CPO SLC39A9 ANKRD46 RPS6KC1 RANBP6 ZNF148 VPS50 PJA2 PNRC2 PAFAH1B1
AP1G1 AKT3 ZNF14 PPP3CB STAG1 TRMT10A COPA CERS6 CREBL2 CERT1 BIVM-ERCC5 EIF4E2 CRKL ZNF879 VAPB CTNNB1 ZMAT2 SLC38A4 GRK3 RAD17 SPIN1 USP34 ZNF253 EPB41L5 FBXO8
